# regulation of glycolytic process

Organism: Arabidopsis thaliana
Source: Gene Ontology annotations
Aspect: biological process
Evidence codes: IBA biological aspect of ancestor; IMP mutant phenotype

Any process that modulates the frequency, rate or extent of glycolysis.

Genes annotated directly (2):
- SNF4 (sucrose nonfermenting-like protein): involved in, IBA
- WRI1 (Integrase-type DNA-binding superfamily protein): acts upstream of or within, IMP PMID:16553903 | involved in, IBA

Identifier: GO:0006110
Synonyms: regulation of glycolysis involved in cellular glucose homeostasis
Parent terms: is a regulation of purine nucleotide catabolic process; is a regulation of generation of precursor metabolites and energy; is a regulation of carbohydrate catabolic process; is a regulation of ATP metabolic process
Regulates: regulates glycolytic process
